GO term: vacuolar proton-transporting V-type ATPase, V0 domain
Species: Macaca mulatta
Database: Gene Ontology annotations
Description: The V0 domain of a proton-transporting V-type ATPase found in the vacuolar membrane.
Identifier: GO:0000220
Synonyms: vacuolar hydrogen ion-transporting ATPase V0 domain
Parent terms: is a proton-transporting V-type ATPase, V0 domain; part of vacuolar proton-transporting V-type ATPase complex
Aspect: cellular component
Evidence codes: IBA biological aspect of ancestor; IEA electronic annotation

Genes annotated directly (3):
- ATP6V0E1 (ATPase H+ transporting V0 subunit e1): part of, IBA
- LOC114669790: part of, IBA
- LOC712644: part of, IBA

Genes annotated directly: part of, IEA (4):
ATP6V0A4, ATP6V0A1, TCIRG1, ATP6V0A2
